Organism: Xenopus tropicalis
Source: Alliance of Genome Resources disease annotations
Evidence codes: IEA electronic annotation

Associated genes (11):
- atp2a2 (ATPase, Ca++ transporting, cardiac muscle, slow twitch 2): implicated via orthology, IEA based on Atp2a2 (Rno)
- bax (BCL2-associated X protein): marker via orthology, IEA based on Bax (Rno)
- bcl2 (B-cell CLL/lymphoma 2): marker via orthology, IEA based on Bcl2 (Rno)
- enpp1 (ectonucleotide pyrophosphatase/phosphodiesterase 1): implicated via orthology, IEA based on ENPP1 (Hsa)
- fadd (Fas associated via death domain): marker via orthology, IEA based on Fadd (Rno)
- fas (Fas cell surface death receptor): marker via orthology, IEA based on Fas (Rno)
- hsd11b1 (hydroxysteroid (11-beta) dehydrogenase 1): implicated via orthology, IEA based on Hsd11b1 (Rno)
- lep (leptin): implicated via orthology, IEA based on Lep (Mmu)
- lpl (lipoprotein lipase): implicated via orthology, IEA based on Lpl (Rno)
- tmem18 (transmembrane protein 18): implicated via orthology, IEA based on Tmem18 (Dme)
- tp53inp1 (tumor protein p53 inducible nuclear protein 1): implicated via orthology, IEA based on Trp53inp1 (Mmu)

Disease: abdominal obesity-metabolic syndrome 1
An abdominal obesity-metabolic syndrome characterized by insulin resistance and hyperinsulinemia, dyslipidemia, essential hypertension, abdominal obesity, glucose intolerance or noninsulin-dependent diabetes mellitus and an increased risk of cardiovascular events.
Identifier: DOID:14221
Synonyms: AOMS1; dysmetabolic syndrome X; metabolic syndrome X
Parent terms: is a abdominal obesity-metabolic syndrome
